ATOH8 (atonal bHLH transcription factor 8)
Homo sapiens, ChEA3 tissue library, circulatory

Content: genes co-expressed with the factor in samples of this tissue

Co-expressed genes (300):
GATA6, AKR1C1, RAB7B, CACNG7, MACIR, LOXL1, TADA3, BMPER, ZFHX4, DOK4, MACROH2A2, GATA4, RP11-29H23.5, BACE1, PLPP7, LGALS3BP, MAPRE3, MXRA8, GJC2, LARP6, CLEC11A, EFEMP2, COPZ2, SDHDP6, GLI2,
ACOX2, DRP2, SCARF2, KRABD1, TRIM8, FNDC10, SLC16A2, LRRC73, PTGIS, ADORA2B, NFIX, NAALADL1, HEG1, STRADB, VANGL2, CACNG8, MDGA1, GPR176, MFAP5, CHPF, PIK3R2, TNS3, FKBP10, CDC42EP4, STC2,
PCDHGB5, ASPHD1, MMP14, ASB1, CERCAM, ZHX2, ORMDL3, PCDHGC3, SYDE1, VASN, IGFBP6, CBR1, EMILIN1, SPATA9, HAND2, ARHGAP1, PACS1, ALAD, ARHGEF40, ADAMTS2, PDZPH1P, UST, EXT1, TEAD3, BRSK1,
CARS2, WSB2, MSC, VSTM2L, RTL8C, C11orf24, RARG, MAGEE1, OR7E7P, CACNA2D3, GPC1, SMARCD3, SHB, APOA1, LRP3, RCN3, CCDC89, GPRC5B, ANXA11, PID1, DNAAF8, GMPPA, TNFRSF12A, COL16A1, WNK4,
B4GALT1, COL1A2, MAP6, ATXN10, JAKMIP3, ADAMTS12, GFPT2, DHRS3, HAPLN4, PLPP1, C3orf18, EPDR1, A4GALT, ANXA5, CD200, MFGE8, SHC3, UROS, MN1, ADGRB2, MICAL1, CDH2, MXRA7, SIDT2, RHOBTB3,
INHA, TAGLN, C6orf89, PDLIM2, KLHL21, DAGLB, SSH1, HGD, EVC, ERBB2, BST1, GYS1, PPDPF, PHLDA3, CALR4P, MEX3B, HK1, HCG4, MRAS, FGFRL1, CREB3L1, PIANP, FSTL3, CRMP1, CDK20,
RUSC2, SERPINE2, CHST3, IFI27L2, CNTNAP1, PLXNB2, MICAL2, MRC2, KAZALD1, ADCY7, SEMA5A, ANXA6, WFIKKN2, PI4K2A, DEPTOR, STAC, NPR2, CDC42EP2, EHD3, COL1A1, GYPE, CAPN5, SFRP4, LMO7, SEMA3C,
SELENOM, RABAC1, LYPD1, UFSP1, TBX3, RNH1, NXPH4, TRPV2, ELOF1, PAPSS2, ERGIC1, TSKS, MAGEF1, CAP2, MRPL9P1, KCTD11, SDSL, RP11-48O20.5, RFTN1, JOSD2, SEZ6L2, VTN, GBF1, IGSF8, CMKLR2,
RP11-673E1.3, CDH6, PPIEL, VAX2, MEIS3, ALDH3B1, TSPAN4, FAM106C, KDELR3, MAMSTR, ALDH1A3, GATA5, FAM20C, ANK1, CYB5R2, SRPX, ATP6V1B1, ZKSCAN7, GALNT2, PMM1, ITM2C, SNX33, CTIF, ZIK1, STARD5,
ZFPM2, ARHGEF25, DUSP8P1, TM6SF2, BET1L, TGFB1I1, FSCB, TPBG, RP11-822E23.6, WDR88, AGPAT1, DBNL, EMP3, ABL1, C1QTNF1, STBD1, SLC13A3, L3HYPDH, PAPPA, MLC1, FEZ1, TCTA, AKR1C2, AVEN, SDC3,
B3GNT9, C3, ZCCHC24, RECK, ISLR, GGT7, BCL9L, SOAT2, EFNB3, PITX3, BAIAP2L2, RRAGA, AKR1C3, CAVIN3, AFAP1, ARF4, ECM1, HDDC2, KIF7, CIMAP1C, TMEM8B, AKR1B10, CTAGE1, NCDN, RAB3A,
ATP13A3, DNAJC22, SMIM10L2B, MYDGF, GAS2L2, DOK1, AC007389.1, ADAM21, UBE2Z, FAM168A, GSDME, SIL1, MMP17, PRAF2, PLPPR2, ZHX3, RPSAP70, TAFA5, GPR150, PLCD1, RUSF1, TRIM61, NT5C1B, SMPD1, NTNG2
